axon development (GO:0061564)
Caenorhabditis elegans, WormEnrichr library GO Biological Process AutoRIF

Set type: genes linked to the term through PubMed papers that mention both

Genes (263):
lin-35, zyx-1, ced-3, daf-18, nape-1, mig-1, nsy-1, egl-1, ina-1, madd-4, mbr-1, fzy-1, prkl-1, egl-44, chin-1, atn-1, smp-1, vab-3, mnm-2, sam-4, npr-32, svh-2, alfa-1, nud-1, vab-1,
F46C5.9, kgb-1, lin-12, unc-34, C56E6.2, drag-1, mab-9, lin-45, syd-1, let-23, madd-2, unc-76, hlh-17, lin-17, mec-4, egl-30, fsn-1, zig-8, unc-30, unc-116, supr-1, clec-174, mig-2, ssup-72, unc-60,
let-92, lips-7, unc-130, ppk-1, unc-33, blos-2, rbr-2, mak-2, hsf-1, daf-7, ptr-10, wsp-1, fbl-1, hlh-6, unc-40, nduf-2.2, nfm-1, sydn-1, dsh-1, ptl-1, lon-2, vab-8, mig-15, unc-55, ceh-14,
sur-6, pat-3, unc-115, cwn-2, sad-1, chst-1, prk-2, glr-1, pxn-2, lin-3, unc-73, blos-1, lin-18, ppm-1.A, spon-1, unc-5, mkk-4, ets-4, blos-9, zfp-1, lin-14, pxn-1, arx-2, erm-1, rsks-1,
plr-1, eel-1, tba-1, clr-1, unc-129, ess-2, atg-9, rin-1, daf-16, nlg-1, mpk-1, cam-1, unc-43, rac-2, lin-28, unc-7, jnk-1, nrx-1, dpy-21, fil-1, paa-1, sax-3, clec-38, alg-1, anc-1,
mek-1, wrm-1, vab-2, daf-28, unc-77, faah-1, ptrn-1, ddr-2, jkk-1, nca-2, sax-7, snpn-1, ehbp-1, cfz-2, gpn-1, hlh-14, plx-2, cdka-1, wve-1, stn-2, rib-2, hsp-90, shc-1, mec-3, sax-1,
dgn-1, rhgf-1, unc-53, ebax-1, unc-64, unc-44, bar-1, max-2, gon-1, rab-3, rad-8, slt-1, ceh-17, egl-15, hst-3.1, emb-27, egl-19, tax-4, vang-1, par-4, nab-1, ida-1, mec-7, rpm-1, cbp-1,
mab-20, unc-6, goa-1, maco-1, pkc-3, sfa-1, cut-3, rnf-1, sng-1, cima-1, fkh-9, pfs-2, tir-1, seu-1, npr-19, ham-2, tax-2, apc-1, ins-22, let-502, unc-101, ifb-1, daf-2, dli-1, oig-1,
mig-10, lin-23, ced-10, sup-26, lin-44, arl-8, bub-1, pmk-3, sem-4, hif-1, blos-8, unc-3, unc-51, daf-6, sam-10, mtl-1, lig-4, aex-3, enu-3.1, mnp-1, strd-1, rig-6, pros-1, myo-3, mig-5,
ser-5, efn-4, unc-9, nurf-1, cwn-1, sdn-1, mlk-1, dlk-1, syd-2, rab-5, zig-5, gck-3, ceh-10, let-60, plx-1, unc-31, aak-2, dpy-18, unc-70, egl-20, mls-2, egl-5, rsy-1, nud-2, tbb-2,
kxd-1, emb-9, glo-4, ced-4, lin-41, sma-9, fmi-1, unc-119, F15E6.3, ham-3, chc-1, hst-3.2, eva-1
